GO term: inner acrosomal membrane
Species: Sus scrofa
Database: Gene Ontology annotations
Description: The acrosomal membrane region that underlies the acrosomal vesicle and is located toward the sperm nucleus. This region is responsible for molecular interactions allowing the sperm to penetrate the zona pellucida and fuses with the egg plasma membrane.
Identifier: GO:0002079
Parent terms: is a cytoplasmic vesicle membrane; part of acrosomal membrane
Aspect: cellular component
Evidence codes: IBA biological aspect of ancestor; IEA electronic annotation

Genes annotated directly (5):
- CD46 (CD46 molecule): located in, IEA
- F1SP87: is active in, IBA
- IZUMO3 (IZUMO family member 3): located in, IEA
- SPACA1 (sperm acrosome associated 1): located in, IEA
- TMEM190 (transmembrane protein 190): is active in, IBA | located in, IEA
